pairing
Homo sapiens, Harmonizome dataset GeneRIF Biological Term Annotations

Set type: biological term
Association: gene-biological term associations from literature-supported statements describing functions of genes
Measurement: association by literature curation

Genes (35):
- GEMIN2 (gem nuclear organelle associated protein 2)
- H2AX (H2A.X variant histone)
- AGO1 (argonaute RISC component 1)
- BLM (BLM RecQ like helicase)
- UBE2V2 (ubiquitin conjugating enzyme E2 V2)
- SNRNP48 (small nuclear ribonucleoprotein U11/U12 subunit 48)
- SNAPIN (SNAP associated protein)
- P4HB (prolyl 4-hydroxylase subunit beta)
- MND1 (meiotic nuclear divisions 1)
- AGO2 (argonaute RISC catalytic component 2)
- DLD (dihydrolipoamide dehydrogenase)
- SEC22B (SEC22 homolog B, vesicle trafficking protein)
- RAD51 (RAD51 recombinase)
- RAD51D (RAD51 paralog D)
- SLC6A3 (solute carrier family 6 member 3)
- PDHX (pyruvate dehydrogenase complex component X)
- XRCC2 (X-ray repair cross complementing 2)
- SMN1 (survival of motor neuron 1, telomeric)
- TNC (tenascin C)
- RBM5 (RNA binding motif protein 5)
- PSMC3IP (PSMC3 interacting protein)
- TPSB2 (tryptase beta 2)
- APP (amyloid beta precursor protein)
- UBE2V1 (ubiquitin conjugating enzyme E2 V1)
- MIR122 (microRNA 122)
- DNM1 (dynamin 1)
- POLL (DNA polymerase lambda)
- WRN (WRN RecQ like helicase)
- ATRX (ATRX chromatin remodeler)
- POLI (DNA polymerase iota)
- STX1A (syntaxin 1A)
- POLH (DNA polymerase eta)
- BST2 (bone marrow stromal cell antigen 2)
- BRCA1 (BRCA1 DNA repair associated)
- TPSAB1 (tryptase alpha/beta 1)
